Beauveria bassiana ARSEF 2860: curated Gene Ontology annotations
Source: UniProt-GOA
Evidence codes: EXP inferred from experiment; IDA direct assay; ISS sequence or structural similarity

symbiont-mediated suppression of host innate immune response (biological process, GO:0052170)
- BBA_10113 (Peptidase C51 domain-containing protein): involved in, IDA PMID:39819219

trehalose catabolic process (biological process, GO:0005993)
- NTH1 (Cytosolic neutral trehalase): involved in, IDA PMID:20630729

cytoplasm (cellular component, GO:0005737)
- MSN2 (C2H2-type transcription factor MSN2): located in, ISS
- FRQ1 (Primary circadian oscillator component FRQ1): located in, EXP PMID:32151014
- RAD10 (DNA repair protein RAD10): located in, EXP PMID:36354891
- FRQ2 (Primary circadian oscillator component FRQ2): located in, EXP PMID:32151014
- ATG1 (Serine/threonine-protein kinase ATG1): located in, ISS
- NTH1: located in, ISS
- RAD1 (DNA repair protein RAD1): located in, EXP PMID:36354891
- WC1 (Circadian oscillator component WC1): located in, ISS

cytoplasmic vesicle (cellular component, GO:0031410)
- hyd1B (Class I hydrophobin B): located in, EXP PMID:39724799
- hyd1E (Class I hydrophobin E): located in, EXP PMID:39724799
- hyd1D (Class I hydrophobin D): located in, EXP PMID:39724799
- hyd2B (Class II hydrophobin B): located in, EXP PMID:39724799
- hyd1A (Class I hydrophobin A): located in, EXP PMID:39724799
- hyd1C (Class I hydrophobin C): located in, EXP PMID:39724799
- hyd2A (Class II hydrophobin A): located in, EXP PMID:39724799
- hyd2C (Class II hydrophobin C): located in, EXP PMID:39724799
- hyd1F (Class I hydrophobin F): located in, EXP PMID:39724799

extracellular region (cellular component, GO:0005576)
- hyd1B: located in, EXP PMID:21375591; located in, EXP PMID:39724799
- hyd1E: located in, EXP PMID:39724799
- hyd1D: located in, EXP PMID:39724799
- hyd2B: located in, EXP PMID:39724799
- PLA2 (Secretory phospholipase A2): located in, EXP PMID:35276754
- hyd1A: located in, EXP PMID:21375591; located in, EXP PMID:39724799
- hyd1C: located in, EXP PMID:39724799
- hyd2A: located in, EXP PMID:39724799
- Blys2 (Secreted LysM effector Blys2): located in, EXP PMID:28873459
- hyd2C: located in, EXP PMID:39724799
- hyd1F: located in, EXP PMID:39724799

lipid droplet (cellular component, GO:0005811)
- PLA2: located in, EXP PMID:35276754

mitochondrial outer membrane (cellular component, GO:0005741)
- Omm1 (Mitochondrial voltage-dependent anion channel Omm1): located in, EXP PMID:39797785

nucleus (cellular component, GO:0005634)
- MSN2: located in, ISS
- FRQ1: located in, EXP PMID:32151014
- BrlA (C2H2 type master regulator of conidiophore development brlA): located in, EXP PMID:31289140
- RAD10: located in, EXP PMID:36354891
- PHR2 ((6-4)-pyrimidine-pyrimidone photolyase): located in, EXP PMID:30552186
- FRQ2: located in, EXP PMID:32151014
- AbaA (Conidiophore development regulator AbaA): located in, EXP PMID:31289140
- RAD1: located in, EXP PMID:36354891
- PHR1 (Cyclobutane pyrimidine dimer photolyase): located in, EXP PMID:30552186
- VosA (Spore development regulator VosA): located in, ISS
- Smr1 (Secondary metabolite regulator 1): located in, EXP PMID:32691932
- WC1: located in, ISS
- FRH (Circadian oscillator component FRH): located in, EXP PMID:32151014

peroxisome (cellular component, GO:0005777)
- SIDH (Mevalonyl-coenzyme A hydratase SIDH): located in, ISS
- SIDF (N(5)-hydroxyornithine:cis-anhydromevalonyl coenzyme A-N(5)-transacylase SIDF): located in, EXP PMID:39109629
- SIDI (Acyl-CoA ligase sidI): located in, EXP PMID:39109629

phagophore assembly site membrane (cellular component, GO:0034045)
- ATG1: located in, ISS
- ATG5 (Autophagy-related protein 5): located in, ISS

vacuolar membrane (cellular component, GO:0005774)
- ATG8 (Autophagy-related protein 8): located in, EXP PMID:27197558

vacuole (cellular component, GO:0005773)
- hyd1B: located in, EXP PMID:39724799
- VLP4 (Vacuole-localized protein 4): located in, EXP PMID:28557308
- hyd1E: located in, EXP PMID:39724799
- hyd1D: located in, EXP PMID:39724799
- hyd2B: located in, EXP PMID:39724799
- hyd1A: located in, EXP PMID:39724799
- hyd1C: located in, EXP PMID:39724799
- hyd2A: located in, EXP PMID:39724799
- hyd2C: located in, EXP PMID:39724799
- hyd1F: located in, EXP PMID:39724799

A2-type glycerophospholipase activity (molecular function, GO:0004623)
- PLA2: enables, EXP PMID:35276754

alpha,alpha-trehalase activity (molecular function, GO:0004555)
- NTH1: enables, EXP PMID:20630729

cysteine-type endopeptidase inhibitor activity (molecular function, GO:0004869)
- BBA_10113: enables, IDA (has input FB:FBgn0250848; part of symbiont-mediated suppression of host innate immune response) PMID:39819219

ornithine N5-monooxygenase activity (molecular function, GO:0031172)
- SIDA (L-ornithine N(5)-monooxygenase SIDA): enables, ISS

protein serine kinase activity (molecular function, GO:0106310)
- ATG1: enables, ISS

trehalase activity (molecular function, GO:0015927)
- NTH1: enables, IDA PMID:20630729
